Phenotype: rhombomere 3
Organism: Danio rerio
Source: ZFIN single-gene phenotypes, by affected structure or process
Aspect: zebrafish anatomy
Hindbrain segment or neuromere posterior to rhombomere 2.
Identifier: ZFA:0000948
Synonyms: r3
Parent terms: is a rhombomere
Child terms with annotated genes: spiral neuron (1)

Genes whose perturbation gives this phenotype (26):
- appb (amyloid beta precursor protein b): (decreased length) WT + MO5-appb ZDB-PUB-160321-2
- bmp2b (bone morphogenetic protein 2b): (left side fused with rhombomere 3 right side) WT + MO1-bmp2b ZDB-PUB-040216-28; (left side fused with rhombomere 3 right side) bmp2b<ta72a/ta72a> ZDB-PUB-040216-28
- bmp7a (bone morphogenetic protein 7a): (increased length) WT + MO1-bmp7a ZDB-PUB-040216-28
- brd2a (bromodomain containing 2a): (decreased distribution) AB + MO3-brd2a ZDB-PUB-170528-4
- cdh11 (cadherin 11, type 2, OB-cadherin (osteoblast)): (shape) WT + MO2-cdh11 ZDB-PUB-090716-3
- ctnna1 (catenin alpha 1): (neural keel formation process quality) ctnna1<ct3aGt> ZDB-PUB-140321-15
- cyp26b1 (cytochrome P450 family 26 subfamily B member 1): (decreased width) WT + MO3-cyp26b1 ZDB-PUB-070711-40
- efnb3b (ephrin B3b): (spatial pattern) efnb3b<fci9/fci9> ZDB-PUB-190911-8; (posterior margin absent) efnb3b<fci9/fci9> ZDB-PUB-190911-8; (posterior margin decreased distribution) efnb3b<fci9/fci9> ZDB-PUB-190911-8
- egr2b (early growth response 2b): (absent) egr2b<fh227/fh227> ZDB-PUB-180807-7; (decreased amount) egr2b<fh227/fh227> ZDB-PUB-131024-4; (absent) egr2b<fh227/fh227>; zf2225Tg ZDB-PUB-180807-7; 2 more
- epha4a (eph receptor A4a): (spatial pattern) epha4a<fci5/fci5> ZDB-PUB-190911-8; (posterior margin decreased distribution) epha4a<fci5/fci5> ZDB-PUB-190911-8; (spatial pattern) epha4a<fci6/fci6> ZDB-PUB-190911-8; 7 more
- ezh2 (enhancer of zeste 2 polycomb repressive complex 2 subunit): (decreased amount) ezh2<hu5670/hu5670> ZDB-PUB-160506-10
- fgf8a (fibroblast growth factor 8a): (decreased thickness) fgf8a<ti282a/ti282a> ZDB-PUB-081031-1
- gbx2 (gastrulation brain homeobox 2): (apoptotic) WT + MO1-gbx2 ZDB-PUB-110317-13; (decreased width) rw0Tg + MO1-gbx2 ZDB-PUB-110317-13
- gldc (glycine decarboxylase): (spatial pattern) WT + MO1-gldc + MO2-gldc ZDB-PUB-221224-9
- hoxb1a (homeobox B1a): (mislocalised) hoxb1a<um191/um191> ZDB-PUB-180628-1
- hoxb1b (homeobox B1b): (morphology) hoxb1b<ua1006/ua1006> ZDB-PUB-180303-2; (decreased size) hoxb1b<ua1006/ua1006> ZDB-PUB-180303-2; (increased distribution) hoxb1b<ua1006/ua1006> ZDB-PUB-180303-2; 9 more
- hsbp1b (heat shock factor binding protein 1b): (decreased distribution) WT + MO1-hsbp1b ZDB-PUB-140303-9
- inppl1a (inositol polyphosphate phosphatase like 1a): (increased width) WT + MO1-inppl1a ZDB-PUB-100719-39
- kcnh1a (potassium voltage-gated channel subfamily H member 1a): (decreased thickness) AB/TU + MO1-kcnh1a ZDB-PUB-120830-39
- kcnh1b (potassium voltage-gated channel subfamily H member 1b): (decreased thickness) AB/TU + MO1-kcnh1b ZDB-PUB-120830-39
- pbx4 (pre-B-cell leukemia transcription factor 4): (decreased distribution) pbx4<b557/b557> ZDB-PUB-180303-2; (decreased amount) pbx4<b557/b557> ZDB-PUB-180303-2; (morphology) pbx4<b557/b557> ZDB-PUB-180303-2; 2 more
- ppp1r12a (protein phosphatase 1, regulatory subunit 12A): (posterior margin increased distribution) WT + CRISPR1-ppp1r12a ZDB-PUB-190911-8; (posterior margin spatial pattern) WT + MO2-ppp1r12a ZDB-PUB-190911-8; (posterior margin increased distribution) WT + MO2-ppp1r12a ZDB-PUB-190911-8
- smad5 (SMAD family member 5): (increased length) smad5<dtc24/dtc24> ZDB-PUB-040216-28; (increased length) WT + MO1-smad5 ZDB-PUB-040216-28
- spry4 (sprouty homolog 4 (Drosophila)): (increased area) WT + MO3-spry4 ZDB-PUB-110103-6; (fused with rhombomere 5) WT + MO3-spry4 ZDB-PUB-110103-6
- trappc11 (trafficking protein particle complex subunit 11): (decreased amount) AB + MO1-trappc11 ZDB-PUB-230226-32
- wwtr1 (WW domain containing transcription regulator 1): (posterior margin absent) WT + MO1-wwtr1 ZDB-PUB-190911-8

Further genes annotated to more specific terms (1):
- fmn2b (formin 2b)
